thymine
Homo sapiens, DSigDB

Evidence: text mining of abstracts

Genes named with it (14):
- UNG (uracil DNA glycosylase): PMID 20065039, 19825417, 22608206, 21190322, 22447450
- TAF8 (TATA-box binding protein associated factor 8): PMID 23110220, 22135286, 22503454, 20529881, 24648516, 21983970
- TDG (thymine DNA glycosylase): PMID 21337199, 24692658, 19825417, 23952905, 22848106, 22809372
- ATP8A2 (ATPase phospholipid transporting 8A2): PMID 23061627, 23913212, 23053822, 20688917, 22391329, 21369979
- SOD1 (superoxide dismutase 1): PMID 19363716, 19363716, 23140137, 21648386, 24837360, 20709807
- TP53 (tumor protein p53): PMID 22923000, 20429687, 23401662, 23401662, 23165212, 23652896
- DDR2 (discoidin domain receptor tyrosine kinase 2): PMID 21623543, 24858186, 21869826, 24926696, 21253810, 21253810
- APOBEC3B (apolipoprotein B mRNA editing enzyme catalytic subunit 3B): PMID 22798497, 24055867, 20709185, 21722948, 22031394, 22706113
- DPYS (dihydropyrimidinase): PMID 22782928, 22782928, 24497719, 20544545, 23474813, 23474813
- PMP2 (peripheral myelin protein 2): PMID 21696225, 24857638, 21805865, 21710636, 24606352, 20066373
- LCN1 (lipocalin 1): PMID 20138520, 21222488, 20544542, 22806868, 22215544, 24407036
- TYMS (thymidylate synthetase): PMID 21222488, 24196273, 21330014, 22122981, 21190322
- VIPR1 (vasoactive intestinal peptide receptor 1): PMID 23316048, 22560993, 23195996, 22848106, 23994068, 22608206
- LIG4 (DNA ligase 4): PMID 20065039, 20698792, 22197590, 21278727, 21722948, 21717429
